Organism: Homo sapiens
Source: Harmonizome dataset DGIdb Drug Targets 2026
Set type: drug
Association: protein-drug associations by data aggregation and curation
Measurement: association by data aggregation

Genes (9):
- HTR1F (5-hydroxytryptamine receptor 1F)
- HTR1E (5-hydroxytryptamine receptor 1E)
- HTR7 (5-hydroxytryptamine receptor 7)
- HTR1D (5-hydroxytryptamine receptor 1D)
- HTR1B (5-hydroxytryptamine receptor 1B)
- HTR2B (5-hydroxytryptamine receptor 2B)
- HTR2C (5-hydroxytryptamine receptor 2C)
- HTR1A (5-hydroxytryptamine receptor 1A)
- HTR2A (5-hydroxytryptamine receptor 2A)

Gene set: LY344864
Link: https://dgidb.org/results?searchType=drug&searchTerms=LY344864
